3MC syndrome 2
Danio rerio, Alliance of Genome Resources disease annotations

A 3MC syndrome that has material basis in autosomal recessive inheritance of homozygous mutation in the collectin subfamily member 11 gene (COLEC11) on chromosome 2p25.

Identifier: DOID:0060576
Synonyms: 3MC2; Carnevale Krajewska Fischetto syndrome; Carnevale Syndrome; COLEC11-RELATED CONDITION; oculo-skeletal-abdominal syndrome; OSA Syndrome
Parent terms: is a 3MC syndrome; is a ptosis; is a cryptorchidism; is a strabismus; is a Congenital Hip Dislocation
Evidence codes: IEA electronic annotation

Associated genes (1):
- colec11 (collectin subfamily member 11): implicated via orthology, IEA based on COLEC11 (Hsa)
